Organism: Xenopus tropicalis
Source: Gene Ontology annotations
Aspect: cellular component
Evidence codes: IBA biological aspect of ancestor; IEA electronic annotation; ISS sequence or structural similarity

Genes annotated directly (6):
- snx12 (sorting nexin 12): part of, IBA
- snx2 (sorting nexin 2): part of, IEA
- snx3 (sorting nexin 3): part of, IBA
- tbc1d5 (TBC1 domain family member 5): part of, IBA
- vps29: part of, IEA; ISS; IBA
- vps35: part of, IEA; IBA

Further genes annotated to more specific terms (3):
snx1 vps26a vps26b

GO term: retromer complex
A conserved hetero-pentameric membrane-associated complex involved in retrograde transport from endosomes to the Golgi apparatus. The budding yeast retromer comprises Vps35p, Vps29p, Vps26p, Vps5p, and Vps17p. The mammalian complex shows slight variation in composition compared to yeast, and comprises SNX1 or SNX2, SNX5 or SNX6, VPS26A or VPS26B, VPS29, and VPS35.
Identifier: GO:0030904
Parent terms: is a membrane protein complex; part of endomembrane system
Child terms with annotated genes: retromer, tubulation complex (2); retromer, cargo-selective complex (3)
